2-hydroxy-3-oxopropionate reductase activity
Escherichia coli K-12, Gene Ontology annotations

Catalysis of the reaction: (R)-glycerate + NADP+ = 2-hydroxy-3-oxopropanoate + NADPH + H+.

Identifier: GO:0008679
Parent terms: is a oxidoreductase activity, acting on the CH-OH group of donors, NAD or NADP as acceptor
Aspect: molecular function
Evidence codes: IBA biological aspect of ancestor; IDA direct assay; IEA electronic annotation

Genes annotated directly (2):
- garR (tartronate semialdehyde reductase): enables, IDA PMID:9772162; IEA; IBA
- glxR (tartronate semialdehyde reductase 2): enables, IDA PMID:10978349; IEA; IBA
